Organism: Mus musculus
Source: Mouse Genome Informatics, Mammalian Phenotype annotations of single-gene genotypes

Genes whose perturbation gives this phenotype (3):
- Foxn1 (forkhead box N1): Foxn1<nu>/Foxn1<nu> PMID:2288204
- Pmel (premelanosome protein): Pmel<si>/Pmel<si>
- Pah (phenylalanine hydroxylase): Pah<em1Skym>/Pah<em1Skym> PMID:33790381

Phenotype: reduced hair shaft melanin granule number
the number of pigment polymers in the hair shaft is less than normal
Identifier: MP:0008732
Parent terms: is a abnormal hair shaft melanin granule morphology
